# SMAD protein signal transduction

Organism: Macaca mulatta
Source: Gene Ontology annotations
Aspect: biological process
Evidence codes: IBA biological aspect of ancestor; IEA electronic annotation; ISS sequence or structural similarity

An intracellular signaling cassette that starts with the activation of a SMAD protein, leading to the formation of a complex with co-SMADs, which translocates to the nucleus and regulates transcription of specific target genes.

Genes annotated directly (3):
- MAGI2 (membrane associated guanylate kinase, WW and PDZ domain containing 2): involved in, ISS
- SMAD6 (SMAD family member 6): involved in, IBA
- SMAD9 (SMAD family member 9): involved in, IBA

Genes annotated directly: involved in, IBA; IEA (6):
SMAD1, SMAD2, SMAD3, SMAD4, SMAD5, SMAD7

Genes annotated directly: involved in, IEA (8):
BMPER WWTR1 RUNX2 RBPMS JUN ZMIZ1 FOS HIPK2

Identifier: GO:0060395
Parent terms: is a intracellular signaling cassette; part of cell surface receptor protein serine/threonine kinase signaling pathway
